Histidine decarboxylase (HDC)
Therapeutic Target Database, clinical trial target

Gene: HDC
Synonyms: Human histidine decarboxylase
Class: Carbon-carbon lyase
EC number: EC 4.1.1.22
Function: Catalyzes the biosynthesis of histamine from histidine.

Drugs by highest clinical status
Phase 3: Lixivaptan (inhibitor)
Phase 1: ALPHA-FMH (modulator)
Investigative: AMA (inhibitor); Brocresine (inhibitor)
